Organism: Bos taurus
Source: Gene Ontology annotations
Aspect: biological process
Evidence codes: IEA electronic annotation

Genes annotated directly (1):
- DGUOK (deoxyguanosine kinase): involved in, IEA

Further genes annotated to more specific terms (4):
- GDA (guanine deaminase)
- LOC790312 (purine nucleoside phosphorylase)
- PNP (purine nucleoside phosphorylase)
- URAD (ureidoimidazoline (2-oxo-4-hydroxy-4-carboxy-5-) decarboxylase)

GO term: purine deoxyribonucleoside metabolic process
The chemical reactions and pathways involving any one of a family of organic molecules consisting of a purine base covalently bonded to a sugar deoxyribose (a deoxyribonucleoside).
Identifier: GO:0046122
Synonyms: purine deoxyribonucleoside metabolism
Parent terms: is a purine nucleoside metabolic process
Child terms with annotated genes: deoxyadenosine metabolic process (1); deoxyinosine metabolic process (3); purine deoxyribonucleoside catabolic process (4)
